Organism: Xenopus laevis
Source: Gene Ontology annotations
Aspect: cellular component
Evidence codes: IEA electronic annotation; ISS sequence or structural similarity

Genes annotated directly (2):
- slc17a7.S (solute carrier family 17 (vesicular glutamate transporter), member 7 S homeolog): located in, ISS; IEA
- tmem163.L (transmembrane protein 163 L homeolog): located in, ISS; IEA

Genes annotated directly: located in, IEA (46):
amph.L, atp6ap2.L, atp6ap2.S, atp6v0a1.L, atp6v0a1.S, atp6v0c.L, atp6v0c.S, atp6v1b2.L, atp6v1b2.S, bcl2l1.S, dnm1l.L, dnm1l.S, dtnbp1.L, dtnbp1.S, lamp5.S, ptprd.L, ptprd.S, ptprs.S, rph3a.S, scamp5.2.L, scamp5.2.S, slc17a5.L, slc17a5.S, slc17a6.S, slc17a7.L,
slc17a8.L, slc17a8.S, slc30a3.L, snapin.L, snapin.S, stx1a.L, sv2a.L, sv2a.S, sv2b.L, sv2b.S, sv2c.L, sv2c.S, svop.L, syp.L, syp.S, syt1.S, syt12.S, syt5.L, syt7.L, tmem163.S, vamp2.L

GO term: synaptic vesicle membrane
The lipid bilayer surrounding a synaptic vesicle.
Identifier: GO:0030672
Parent terms: is a exocytic vesicle membrane; part of synaptic vesicle
